Organism: Gallus gallus
Source: miEAA, miRBase Seed family mature

microRNAs (1):
- gga-miR-7480-3p

microRNA set: UCUCUAA
